quinolinate biosynthetic process
Canis lupus familiaris, Gene Ontology annotations

The chemical reactions and pathways resulting in the formation of quinolinate, the anion of quinolinic acid, also known as 2,3-pyridinedicarboxylic acid.

Identifier: GO:0019805
Synonyms: quinolinate anabolism; quinolinate biosynthesis; quinolinate formation; quinolinate synthesis
Parent terms: is a dicarboxylic acid biosynthetic process; is a quinolinate metabolic process; is a pyridine-containing compound biosynthetic process
Aspect: biological process
Evidence codes: IBA biological aspect of ancestor; IEA electronic annotation

Genes annotated directly (3):
- KYNU (kynureninase): involved in, IEA
- KMO (kynurenine 3-monooxygenase): involved in, IEA
- HAAO (3-hydroxyanthranilate 3,4-dioxygenase): involved in, IBA; IEA
